Organism: Homo sapiens
Source: GenCC gene-disease validity submissions

Genes (1):
- F5 (coagulation factor V): definitive (autosomal dominant, ClinGen) PMID:3286010 PMID:7673148; strong (autosomal dominant, Genomics England PanelApp); strong (autosomal dominant, Labcorp Genetics (formerly Invitae)) PMID:14695241 PMID:17898028; strong (autosomal dominant, PanelApp Australia) PMID:8164741 PMID:9454742

Disease: thrombophilia due to activated protein C resistance
Identifier: MONDO:0008560
